Compound: niraparib
Species: Homo sapiens
Database: Probes & Drugs

Targets (20):
- PARP12 (poly(ADP-ribose) polymerase family member 12): biochemical pActivity 6.6
- SLC6A2 (solute carrier family 6 member 2): biochemical pActivity 6.0
- TNKS2 (tankyrase 2): biochemical pActivity 5.29
- DYRK1B (dual specificity tyrosine phosphorylation regulated kinase 1B): biochemical pActivity 6.59; cellular pActivity 5.71
- PARP4 (poly(ADP-ribose) polymerase family member 4): biochemical pActivity 6.48
- PARP3 (poly(ADP-ribose) polymerase family member 3): biochemical pActivity 6.21
- TNKS (tankyrase): biochemical pActivity 5.94
- SLC6A4 (solute carrier family 6 member 4): biochemical pActivity 5.93
- KCNH2 (potassium voltage-gated channel subfamily H member 2): biochemical pActivity 5.0
- ADRA1A (adrenoceptor alpha 1A): biochemical pActivity 4.53
- CHRM2 (cholinergic receptor muscarinic 2): biochemical pActivity 4.84
- SLC6A3 (solute carrier family 6 member 3): biochemical pActivity 6.95
- CHRM1 (cholinergic receptor muscarinic 1): biochemical pActivity 4.82
- HRH3 (histamine receptor H3): biochemical pActivity 4.58
- PARP14 (poly(ADP-ribose) polymerase family member 14): biochemical pActivity 5.26
- DYRK1A (dual specificity tyrosine phosphorylation regulated kinase 1A): biochemical pActivity 6.53; cellular pActivity 5.84
- PARP10 (poly(ADP-ribose) polymerase family member 10): biochemical pActivity 5.6
- PARP15 (poly(ADP-ribose) polymerase family member 15): biochemical pActivity 4.54
- PARP2 (poly(ADP-ribose) polymerase 2): cellular pActivity 8.43
- PARP1 (poly(ADP-ribose) polymerase 1): inhibitor; biochemical pActivity 8.42; cellular pActivity 6.7
